Gene set: Metallothio
Species: Homo sapiens
Database: Enrichr library Pfam Domains 2019
Set type: genes whose proteins contain a domain or belong to a family
Resource: https://pfam.xfam.org/

Genes (14):
- MT1A (metallothionein 1A)
- MT1B (metallothionein 1B)
- MT1DP (metallothionein 1D, pseudogene)
- MT1E (metallothionein 1E)
- MT1F (metallothionein 1F)
- MT1G (metallothionein 1G)
- MT1H (metallothionein 1H)
- MT1HL1 (metallothionein 1H like 1)
- MT1L (metallothionein 1L (pseudogene))
- MT1M (metallothionein 1M)
- MT1X (metallothionein 1X)
- MT2A (metallothionein 2A)
- MT3 (metallothionein 3)
- MT4 (metallothionein 4)
